# GLI1 (GLI family zinc finger 1)

Organism: Homo sapiens
Source: ChEA3 tissue library, upper GI
Content: genes co-expressed with the factor in samples of this tissue

Co-expressed genes (300):
UBA52P6 RPL34P17 UBA52P5 RP11-318K12.1 RP5-1174J21.2 NPM1P5 RP11-729L2.2 RP11-268I9.1 RPL12P39 RPL12P15 TUBB8 RP11-710M11.1 TAF5 RP11-452J6.2 RCN3 RPL21P106 FRG1JP ATP6AP1L RPL12P17 GS1-309P15.4 PTGDS SUPT4H1 RPSAP36 THOC6 AC093142.2
GPATCH11 ANKRD7 UBA52P3 RP11-248C1.3 CTD-2186M15.1 ABCC6P2 AC079248.1 EPS15P1 B4GALT3 RPS19P3 ATG4B KCTD13 CNTN5 RP11-214N15.5 EPHX4 TNC RECK RPL23AP23 AC010886.2 WASH4P RP11-428L21.2 AC069257.6 RP1-40G4P.1 IMMP2L EDRF1
TSPAN17 RBM27 RNF114 SLC35G3 TSNAX-DISC1 SIPA1L2 IRF1 GPR161 RP11-812I20.2 VDAC1P8 TAS2R4 RP11-507E23.1 ABCC6P1 PYHIN1 RP11-561B11.1 RNF122 XKR8 NLGN1 CIR1P1 NGFR VCAM1 ROR2 RPS26P11 PMFBP1 RP11-434D12.1
HIGD1AP17 CELA2A RAB40B COMMD4 XRCC1 DUS3L PABPC1L2A APOO PRIM1 RP11-113A11.1 HAS1 MYL5 INAFM1 AP000936.1 PFN4 ELFN1 AC069154.4 ZNF816 PHF13 AC079807.3 APBB2 CLCNKB RPL31 APOC4 ALKBH4
EXT2 RAB34 KANK4 SCMH1 RMI2 CENPU FNTB RP11-403P14.1 TLK2 FTCD FASTKD3 SRSF3 AC074141.1 RP11-124L9.1 TIMM22 IGDCC4 NCBP2 BID RP11-307O1.1 DPY19L2P2 RP11-84O12.2 RBM10 SPATA9 RP11-21G15.1 CCDC68
NCKAP5 ZCCHC10 ZNF519 IL17RB PCDHGA2 ADPGK ZHX1-C8orf76 NTF3 ZNF230 RPS27P20 AHSA2P JOSD2 PCCB DAD1 GPR155 NR2C1 PIGN INTS15 UBE2E3 PSG5 ATP5PD FAM174B NUAK1 RP11-462L8.2 TBC1D29P
PABPC4L RPS24 PLCB2 SNRNP40 MXRA5 TCF21 HNRNPA1P14 KCNJ14 CRIPAK APPBP2 SAR1A ZBED1 RRP1B ZFAND2A GPR137 MBL1P PMF1-BGLAP TBC1D17 CENPI MAGEE1 KLF2P4 RP11-170N16.2 MED29 AC098824.6 AKNAD1
ACOT13 BAX DPPA3 TRPM4 RPL5P2 ELOVL6 ZEB2 NAP1L2 AC015922.5 RPS27 AC060834.2 SDC2 MTCO2P20 PSMB10 NALCN RP3-419C19.2 HSPE1 RP11-685B14.3 RP11-524C21.1 RP11-263K19.8 PCDHB8 APAF1 ABCG1 COIL AL590762.7
HNRNPA1P10 RIPOR3 RP11-1070A24.1 EIF3KP2 CPN2 FBXL7 RP11-167N24.3 SNRPA1 RP11-382N13.1 MAD2L2 MTND5P1 EFR3A CCDC59 LUZP4P1 AL353898.1 IFIT1 GNG10 ARHGAP33 SLC22A9 NMD3 TULP3 HVCN1 RPL37P23 RP11-420A21.1 HSPE1P6
TMEM131L RP1-145M24.1 AC074141.3 RP11-344P13.3 DCPS SNRPF FOLH1B ZNHIT6 CTD-2561J22.3 RPL10P5 RP11-190C22.1 NEDD8 RPS2P44 MAP4K5 PHYHD1 XCR1 PCDH18 RPS7P1 TSFM HNRNPA1P57 KCNJ8 SLITRK4 TMEM176A PMM1 PPP3CC
PTGER1 DPP8 CCL8 SPRN RPS3A AFG3L2 GLYAT SNU13 PRP4K PPP1R3F PIAS4 RPS4XP10 GXYLT1 RCHY1 ERCC4 ACO2 ZNF14 STPG1 SYNJ2BP ONECUT3 TCF15 TLCD5 ALG12 GLI3 RPS15AP11
RP11-1396O13.2 JAM2 DDX18P6 RPL7P25 ILKAP TMEM53 CKMT2 VPS45 CHM RBM6 PDPR MTRES1 RFTN2 ALKBH1 CYYR1 IFT46 KAT6A PMP22 FAM156B ZFAND1 OR7E128P METTL23 AMER3 ITGA8 RPL37A
